Organism: Homo sapiens
Source: Harmonizome dataset GO Biological Process Annotations 2023
Set type: biological process
Association: gene-biological process associations from curated gene annotations
Measurement: association by literature curation

Genes (72):
- AGPAT3 (1-acylglycerol-3-phosphate O-acyltransferase 3)
- AGPAT4 (1-acylglycerol-3-phosphate O-acyltransferase 4)
- FDXR (ferredoxin reductase)
- ACLY (ATP citrate lyase)
- MCAT (malonyl-CoA-acyl carrier protein transacylase)
- PIP5K1A (phosphatidylinositol-4-phosphate 5-kinase type 1 alpha)
- MLYCD (malonyl-CoA decarboxylase)
- SREBF1 (sterol regulatory element binding transcription factor 1)
- ELOVL4 (ELOVL fatty acid elongase 4)
- SRD5A2 (steroid 5 alpha-reductase 2)
- ACSM4 (acyl-CoA synthetase medium chain family member 4)
- OLAH (oleoyl-ACP hydrolase)
- FDFT1 (farnesyl-diphosphate farnesyltransferase 1)
- AGPS (alkylglycerone phosphate synthase)
- PRKAA2 (protein kinase AMP-activated catalytic subunit alpha 2)
- PDSS1 (decaprenyl diphosphate synthase subunit 1)
- FADS1 (fatty acid desaturase 1)
- LCP1 (lymphocyte cytosolic protein 1)
- RDH8 (retinol dehydrogenase 8)
- PDSS2 (decaprenyl diphosphate synthase subunit 2)
- ABCD3 (ATP binding cassette subfamily D member 3)
- MVK (mevalonate kinase)
- HSD17B1 (hydroxysteroid 17-beta dehydrogenase 1)
- CYP19A1 (cytochrome P450 family 19 subfamily A member 1)
- SRD5A1 (steroid 5 alpha-reductase 1)
- ACSM3 (acyl-CoA synthetase medium chain family member 3)
- GUCY2C (guanylate cyclase 2C)
- OXSM (3-oxoacyl-ACP synthase, mitochondrial)
- CYP17A1 (cytochrome P450 family 17 subfamily A member 1)
- ACSS2 (acyl-CoA synthetase short chain family member 2)
- HSD17B3 (hydroxysteroid 17-beta dehydrogenase 3)
- AGPAT5 (1-acylglycerol-3-phosphate O-acyltransferase 5)
- MBOAT1 (membrane bound glycerophospholipid O-acyltransferase 1)
- DOLPP1 (dolichyldiphosphatase 1)
- SCP2 (sterol carrier protein 2)
- ACSL1 (acyl-CoA synthetase long chain family member 1)
- IDI2 (isopentenyl-diphosphate delta isomerase 2)
- NDUFAB1 (NADH:ubiquinone oxidoreductase subunit AB1)
- ACSM1 (acyl-CoA synthetase medium chain family member 1)
- HSD17B8 (hydroxysteroid 17-beta dehydrogenase 8)
- CLN8 (CLN8 transmembrane ER and ERGIC protein)
- ACSM2A (acyl-CoA synthetase medium chain family member 2A)
- HMGCR (3-hydroxy-3-methylglutaryl-CoA reductase)
- PLA2G1B (phospholipase A2 group IB)
- MVD (mevalonate diphosphate decarboxylase)
- ACACA (acetyl-CoA carboxylase alpha)
- DHRS11 (dehydrogenase/reductase 11)
- FITM2 (fat storage inducing transmembrane protein 2)
- CYP51A1 (cytochrome P450 family 51 subfamily A member 1)
- PRLR (prolactin receptor)
- HSD3B2 (hydroxy-delta-5-steroid dehydrogenase, 3 beta- and steroid delta-isomerase 2)
- HSD3B1 (hydroxy-delta-5-steroid dehydrogenase, 3 beta- and steroid delta-isomerase 1)
- ACACB (acetyl-CoA carboxylase beta)
- XBP1 (X-box binding protein 1)
- GPAT4 (glycerol-3-phosphate acyltransferase 4)
- LPCAT1 (lysophosphatidylcholine acyltransferase 1)
- ACSM2B (acyl-CoA synthetase medium chain family member 2B)
- FITM1 (fat storage inducing transmembrane protein 1)
- LIPC (lipase C, hepatic type)
- ACSM5 (acyl-CoA synthetase medium chain family member 5)
- FASN (fatty acid synthase)
- GGPS1 (geranylgeranyl diphosphate synthase 1)
- PRKAA1 (protein kinase AMP-activated catalytic subunit alpha 1)
- HTD2 (hydroxyacyl-thioester dehydratase type 2)
- CYP21A2 (cytochrome P450 family 21 subfamily A member 2)
- ACSF3 (acyl-CoA synthetase family member 3)
- LSS (lanosterol synthase)
- PLA2G2C (phospholipase A2 group IIC)
- MLXIPL (MLX interacting protein like)
- CBR4 (carbonyl reductase 4)
- ACSM6 (acyl-CoA synthetase medium chain family member 6)
- PCYT2 (phosphate cytidylyltransferase 2, ethanolamine)

Set: lipid biosynthetic process
The chemical reactions and pathways resulting in the formation of lipids, compounds soluble in an organic solvent but not, or sparingly, in an aqueous solvent. (Gene Ontology, GO_0008610)
Link: http://amigo.geneontology.org/amigo/term/GO_0008610
